# Ventricular Remodeling

Organism: Homo sapiens
Source: Rat Genome Database disease ontology annotations
Evidence codes: EXP inferred from experiment; ISO sequence orthology

The geometric and structural changes that the HEART VENTRICLES undergo, usually following MYOCARDIAL INFARCTION. It comprises expansion of the infarct and dilatation of the healthy ventricle segments. While most prevalent in the left ventricle, it can also occur in the right ventricle.

Genes annotated directly (42):
- ACE (angiotensin I converting enzyme): treatment, ISO PMID:18223026
- ACE2 (angiotensin converting enzyme 2): treatment, ISO PMID:18223026; ISO PMID:20507236; ISO PMID:22340266
- ADRA1A (adrenoceptor alpha 1A): EXP from CTD PMID:20668454
- AGT (angiotensinogen): EXP from CTD PMID:29353218
- AGTR1 (angiotensin II receptor type 1): ISO PMID:18252761
- AHR (aryl hydrocarbon receptor): ISO PMID:23887904
- AKT1 (AKT serine/threonine kinase 1): EXP from CTD PMID:39477182 | treatment, ISO PMID:18656339
- AXIN2 (axin 2): EXP from CTD PMID:29394407
- BAX (BCL2 associated X, apoptosis regulator): ameliorates, ISO PMID:25726944
- BCL2 (BCL2 apoptosis regulator): ameliorates, ISO PMID:25726944
- CASP3 (caspase 3): ameliorates, ISO PMID:25726944
- CTNNB1 (catenin beta 1): EXP from CTD PMID:29394407
- CYP1A1 (cytochrome P450 family 1 subfamily A member 1): ISO PMID:23887904
- DSTN (destrin, actin depolymerizing factor): EXP from CTD PMID:29394407
- FIS1 (fission, mitochondrial 1): EXP from CTD PMID:20886221
- GATA4 (GATA binding protein 4): EXP from CTD PMID:29394407
- GDF1 (growth differentiation factor 1): ameliorates, ISO PMID:25726944
- GSN (gelsolin): ameliorates, ISO PMID:19246681
- HAND2 (heart and neural crest derivatives expressed 2): EXP from CTD PMID:29394407
- HIF1A (hypoxia inducible factor 1 subunit alpha): ISO PMID:23887904
- KCNN4 (potassium calcium-activated channel subfamily N member 4): ameliorates, ISO PMID:26160442
- LEP (leptin): EXP from CTD PMID:38906502
- LTBP2 (latent transforming growth factor beta binding protein 2): ISO PMID:31364721
- MAP3K5 (mitogen-activated protein kinase kinase kinase 5): ISO PMID:14665690
- MFN2 (mitofusin 2): EXP from CTD PMID:20886221
- MIR140 (microRNA 140): ameliorates, ISO PMID:28922712
- MYH6 (myosin heavy chain 6): EXP from CTD PMID:31078745
- NFE2L2 (NFE2 like bZIP transcription factor 2): EXP from CTD PMID:29353218
- NOS1 (nitric oxide synthase 1): EXP from CTD PMID:16344403
- NPPA (natriuretic peptide A): EXP from CTD PMID:20886221 | ameliorates, ISO PMID:25726944
- NPPB (natriuretic peptide B): EXP from CTD PMID:29394407 | ameliorates, ISO PMID:25726944
- OPA1 (OPA1 mitochondrial dynamin like GTPase): EXP from CTD PMID:20886221
- ROCK2 (Rho associated coiled-coil containing protein kinase 2): EXP from CTD PMID:29394407
- SIRT6 (sirtuin 6): EXP from CTD PMID:34713381
- SLC9A1 (solute carrier family 9 member A1): EXP from CTD PMID:20886221
- SMAD2 (SMAD family member 2): EXP from CTD PMID:16635409 | ameliorates, ISO PMID:25726944
- SMAD3 (SMAD family member 3): EXP from CTD PMID:16635409 | ameliorates, ISO PMID:25726944
- TBX20 (T-box transcription factor 20): EXP from CTD PMID:29394407
- TCF7L2 (transcription factor 7 like 2): EXP from CTD PMID:29394407
- TGFB1 (transforming growth factor beta 1): EXP from CTD PMID:16635409
- TNNT2 (troponin T2, cardiac type): ISO PMID:23887904
- VEGFA (vascular endothelial growth factor A): ISO PMID:23887904

Identifier: DOID:9007174
Synonyms: Left Ventricle Remodeling; Left Ventricle Remodelings; Left Ventricular Remodeling; Left Ventricular Remodelings; Ventricle Remodeling; Ventricle Remodelings
Parent terms: is a Anatomical Pathological Conditions
